Organism: Homo sapiens
Source: KEA3, The Kinase Library library
Content: substrates predicted from peptide-array kinase motifs

Predicted substrates (830):
PRKD1, RBM34, BCAR3, TRIM36, IQGAP2, THOC2, GPR174, BCL9L, CHEK1, CASZ1, DUOX1, TOMM34, DHX15, NIFK, SDCBP, NFX1, TAF1C, AKAP11, VPS9D1, KCTD20, CTCF, MAST2, PITPNM2, SH2B1, DKC1,
PTPN3, CDCA5, SPEG, NCOR1, RAB11FIP1, GEM, KNSTRN, AKNA, VPS8, CDK9, HERC1, PPFIBP1, ARHGEF2, GRAMD1A, JPH2, RRAD, MYO9B, RALY, MYH11, MALT1, DGKZ, CEP131, TBCC, ITSN2, USP40,
CEP170B, STRADA, ZDHHC8, HMGB1, ISCU, SP140, AHNAK, RPL13, TLN1, PRAG1, BRPF1, GALNT2, LRMDA, PCDH12, TBC1D22B, CPSF4, DUSP6, ERCC6L, NHS, C2CD5, ABI2, RBM14, CDR2, MSN, USP13,
DCLRE1C, NUMA1, RABEP2, KLC3, HNRNPA1L2, CYBA, TCAP, TUBA1B, MRPL16, CDC26, BLTP2, RAVER1, CHORDC1, PRKD3, DOCK5, ORC1, PHLDB1, EEF1G, TNFRSF10A, CUEDC1, CTNND1, ATP2B2, NOP2, ARFGAP2, PPP1R12A,
NEDD4L, AKAP6, SMARCA2, TMEM100, TNFAIP2, TESK2, EPPK1, RIN2, DUSP9, PIGB, CCAR1, RALGPS2, EFHD2, GPATCH2, H2AC12, SACK1G, PEA15, CYTIP, EPB41, JUN, DRD3, NFATC1, PDE4B, FMNL1, DCPH1,
ALDOA, HNRNPA0, TFAP2A, DMTN, RUNDC1, H2AC7, LTF, PRR5, TP53BP1, SMCHD1, GOLM1, TP53BP2, KCNK9, SNX4, INPP5F, PKP1, SPIRE2, CHRNA4, CREB1, PPP1R8, LAYN, SSR3, MTFR1L, NAV1, RECQL4,
PLCD3, LYL1, GPSM2, SCN8A, GPATCH8, CERK, PARP8, TUBA4A, GCLM, KIF23, PPP1R12C, LRP1, GATA6, CDKN1B, PROM1, SNX3, MATR3, PRR12, NIN, PDE3A, AKAP1, RABEP1, RAB11FIP5, CACNA1C, ADRA1A,
PLA2G4C, AFAP1L2, SOWAHB, ARAP3, H2AC19, CHRM1, PRRC2B, RASIP1, CENPC, SRRM2, KIF11, FBXO4, TOP2A, DCAF10, CENPF, PHC3, ERC1, TRIP10, MGLL, KRCC1, ARHGAP15, SFT2D2, PLIN1, TUBGCP6, DENND4A,
SLC12A2, AKAP12, PDE4D, RBM15, NCAPH, LRRFIP2, TRIP12, HDAC5, TMEM214, PFAS, FBRSL1, SRPK1, LATS2, CUX1, RUSC2, MICAL3, TAPT1, SASH3, PRPF31, BCR, ELFN1, DLC1, TNS1, MYRIP, SHROOM4,
CADPS, ITPRID2, PCBP1, C2CD3, TASOR, SHROOM3, PRKAR1B, MEX3C, BUB1, SH3BP4, TUBGCP2, PHLPP2, PALM2AKAP2, ERBIN, CCNYL1, MAST4, GRK4, ANXA1, PHF3, SH3RF1, AJM1, PRRC2A, CEP57, BUB1B, EPS8L1,
TFAM, PLEKHA6, BORCS7, PTPN21, FRY, ADD3, HECW2, CDK18, SCN5A, POU5F1, CDC42EP1, APOBEC3B, EPS8, SUPT16H, CDC5L, APC, AKAP5, NCK1, SSH3, CAMK2G, EZH2, NHSL2, TRIM32, PLS3, MKI67,
AQP2, SAMM50, NOAZFP, SRF, STAR, ITGB3BP, CAPN1, CDK14, PATJ, CCDC88A, BRD1, LRRC8A, BRCA2, ANKRD34B, NET1, ARHGAP39, MARK2, SON, KLHDC7B, VPS13C, PIEZO1, GFPT1, MAGI1, SYTL2, DNAJB1,
ERBB2, MMP1, KCNH2, KLC2, MCOLN2, GOLM2, REM2, MAPKAP1, CASK, MAP4K2, DDX6, LYSMD3, RANBP2, MYO18A, AICDA, LRRK2, SPECC1, CAMSAP3, CEP112, FNIP1, DOT1L, RASSF1, PDZD7, PPP2R5C, NOLC1,
ARHGAP30, ACTN3, SNX8, CHD1, ROBO1, ABR, LONRF1, SCAF11, FAM107B, ACTN2, AASDH, GIT1, HDAC4, SPATA18, CTPS1, TTN, SH3GL3, ABI1, CHN2, MARK1, APC2, SEPTIN8, PAH, GPR15, GPHN,
CAVIN2, MAPT, FLNA, IQGAP3, CAMK2A, PLPP2, DENND6A, TBC1D14, FGD1, EXOC7, CCT3, YTHDC1, KIAA1217, TTLL11, HUWE1, CAMSAP1, SYN1, KDM3A, RBM22, RFFL, ASXL2, XIRP1, FAM110A, IL9R, ARHGAP33,
HDAC9, GRN, SCLT1, ZBTB44, GEMIN2, VANGL1, SPHK2, EGFR, STAT2, POF1B, FCHO2, TRAPPC14, BEST3, SYT6, ARHGEF38, PARD3B, MAP4, ADRA1D, TASOR2, TPH1, TAOK1, CERT1, ZBTB35, IKZF1, CFTR,
CEP135, H2AC6, TJP3, CALCOCO1, STX1A, VGLL4, MAP4K5, MTCL1, BRWD1, MPO, PLK1, PPP1R13L, ACTN1, SLC9A5, RIMS3, TBC1D5, LRRC41, SLC18B1, PLK4, AKAP10, H2AC18, PANK2, ATP6V0A2, MAP4K1, GOLGA5,
PROX1, SFT2D1, MAP7D1, CLIP1, TRAK1, SKIC2, ATF7IP, REPS1, PIK3R1, SLC8A1, KNL1, TFRC, SYNJ1, TACC2, RIPK2, PRRT3, CDR2L, KCNQ5, PKP3, LRRC8B, LRRC8D, KMT2A, DYNC1H1, ARAP2, NCOA6,
AATF, ARHGEF7, PRMT5, JAKMIP1, MTUS1, GTSE1, KMT2D, MYOF, SHANK1, NOL8, ZNF106, EPB41L2, ARHGEF28, TMCC3, PCNT, NF1, REEP3, ANK2, PPP2R5A, NFATC3, RARG, TTBK2, APBB2, GOLGB1, CNN3,
TNS3, ETS2, SPAG9, GABRB3, SNRK, RALBP1, ATP5F1C, LNX1, SPG11, SRCIN1, PPP1R7, RIPK4, STIM1, SSH1, ARHGAP32, JAKMIP3, ARK2N, PHF6, ARHGEF12, TRIM65, SAMSN1, LARP1, ARHGAP19, GOLGA4, MYD88,
PLEKHG5, PDE3B, OBSCN, TRPM2, NFATC4, NAV2, DENND4C, DFFA, GPS1, DST, YLPM1, ARHGAP26, INCENP, LSR, POM121C, TEX2, NOP56, GOLGA2, CTDSPL2, BRAF, LSMEM1, ZNF84, BLTP1, SF1, SNAI1,
CCDC88B, WDR44, PDP2, EIF4B, DSP, CCDC91, PEX3, U2SURP, MLXIPL, SLC8A2, CBY1, TOGARAM1, MLIP, DUSP7, AKAP13, ZNF462, FNDC3B, TOR4A, KLC4, GRK7, DAPK2, SRSF10, FAM199X, MYH7, SPATS2L,
TBC1D1, MAP3K12, SLC39A3, CALCOCO2, CEP170, WDR46, PBRM1, SP100, MINDY4, TSC1, FGD6, PPP1R3D, AKAP8, DENND3, ARHGAP45, TMEM9B, ZMYM4, ERBB3, PAPOLA, MAP7D3, PCLO, ATP2B1, ATF1, TCF20, CDK5R1,
KCNK3, PLXNC1, PAGE2, HNRNPA2B1, CLK3, KCMF1, PRDM2, SCD, MLKL, SNX12, PXK, MLPH, KANK2, NEU3, PI4KA, MB21D2, GRIN2B, PCNX1, CHMP1A, TERF2IP, PNPLA2, CUL5, ARHGAP6, MELTF, SLC2A13,
SHE, UBR1, GABRB1, PTPDC1, MISP3, SLC39A10, PKP2, BECN1, CLSPN, RGS3, SH2D3A, CHERP, PTPRA, MORC3, ZNF670, FRMPD3, SACS, ACTN4, EML3, HDAC7, MTCL2, RIMS1, NCOR2, ARHGAP22, MYCN,
NPR1, SACK1B, ARHGAP27, SENP7, MARK3, PHF12, MID2, TRPC6, POM121, HIVEP3, PI4KB, TRPM7, ARHGAP31, ZNF609, PLEC, TH, TRMT5, MYO1F, PIK3R5, MLLT10, RGS10, ECT2, PTPN7, RND3, DENND2A,
CAMK2D, DCAF1, RPL7, GP1BA, RACGAP1, RSRC2, SUCO, PLCH2, ITPR3, RB1CC1, PPP1R12B, DLGAP4, ARHGAP23, ZNF280D, KSR2, RCSD1, PRAM1, HNRNPA1, SNX17, USP8, CDK17, CCDC18, DAPK1, SELENON, ARHGEF17,
MAP3K20, CHAT, RAP1B, TP53I11, SHANK2, PDE11A, TMEM38A, CLASP2, CYP1B1, CAST, XIRP2, FLII, CSE1L, TAB2, THOP1, H2AC11, RUFY1, PHLDB2, TANC1, MYO6, MACF1, CTBP1, SLC6A2, RMDN2, EMD,
TTC4, SHANK3, MICAL2, KIF1C, IRS1, SLC20A2, PELI1, MAPKBP1, PDE4A, ATP6V1C1, BMP2K, FRYL, PRKD2, EDNRA, MGA, H2AC16, PPP4R4, EIF4G2, VTI1B, CTNND2, KIFC1, MYO5A, TRIO, H2AC17, MAP3K2,
RPH3A, ETS1, CASP9, TJP2, THRAP3, NLRP3, LRP2, ATN1, EIF4G1, PARD3, MAPK8, MISP, ZFC3H1, LOXL2, RPL15, SH2D5, CDC27, SENP2, SHROOM1, KIDINS220, RARA, HID1, BICC1, DENND1A, NADK,
NFE2L2, SH3PXD2B, RANBP1, PLN, TBC1D4, TRIT1, PTOV1, DAGLA, MAST3, PGM1, JAKMIP2, EIF3D, SH2D3C, HNF4A, MYOM3, REPS2, DMD, CGN, OSBPL10, PIKFYVE, HNRNPA3, H2AC15, CCDC124, GPATCH2L, PLEKHG3,
KCNQ1, DENND1B, CLASP1, TRPV1, IFT54, HVCN1, RELCH, SYNE2, RSBN1, NFXL1, PSMA1, MYG1, GAS2L1, TRAPPC10, FAM91A1, PARP1, SIPA1L2, KLC1, RPTOR, TRA2A, PTPN13, IQCE, ANKS1A, HERC4, MKNK1,
KIAA1614, SRSF2, KIF26B, TNNI3, LIPE, RIMS2, PALLD, SLC45A4, R3HDM1, FADD, SLC14A2, ZDHHC5, DPH7, H2AC13, NOSIP, KDM5C, MYH6, MID1, FAM171B, ABCB1, RAB18, SEPTIN9, SHC3, PLEKHM3, ACACB,
CDC25C, HIPK2, CASKIN2, CIT, ATAD5

Kinase: TSSK2 (testis specific serine kinase 2)
